Organism: Mus musculus
Source: Alliance of Genome Resources disease annotations
Evidence codes: IEA electronic annotation; TAS traceable author statement

Associated genes (1):
- Gdf5 (growth differentiation factor 5): implicated, TAS (Gdf5<Bp-5J>) | implicated via orthology, IEA based on GDF5 (Hsa)

Disease: acromesomelic dysplasia, Hunter-Thompson type
An acromesomelic dysplasia that has material basis in mutation in AMDH gene which results in normal axial skeleton but fused bones in the located in hand or located in foot.
Identifier: DOID:0080051
Synonyms: acromesomelic dysplasia 2C; acromesomelic dysplasia 2C, Hunter-Thompson type; AMD2C; AMDH
Parent terms: is a autosomal recessive disease; is a acromesomelic dysplasia
